# increased circulating gastric inhibitory polypeptide level

Organism: Rattus norvegicus
Source: Rat Genome Database, Mammalian Phenotype annotations

increase in the concentration in the blood of this incretin secreted from enteroendocrine K cells in response to glucose and fat ingestion that enhances glucose-dependent insulin secretion

Genes whose perturbation gives this phenotype (1):
- Gja8 (gap junction protein, alpha 8): PMID:27871290

Identifier: MP:0014582
Synonyms: elevated circulating GIP concentration; increased circulating GIP amount; increased circulating glucose-dependent insulinotropic polypeptide level
Parent terms: is a increased circulating hormone level; is a abnormal circulating gastric inhibitory polypeptide level
